Organism: Rattus norvegicus
Source: Gene Ontology annotations
Aspect: molecular function
Evidence codes: IDA direct assay; IEA electronic annotation; IPI physical interaction; ISO sequence orthology; ISS sequence or structural similarity

Genes annotated directly (4):
- Prmt3 (protein arginine methyltransferase 3): enables, IDA PMID:10899106
- Dpep1 (dipeptidase 1): enables, ISS; IEA; ISO
- Alb (albumin): enables, IPI with N-acetyl-L-cysteine PMID:12458670
- Nox4 (NADPH oxidase 4): enables, ISO

Genes annotated directly: enables, IEA; ISO (4):
Mmut Cbs Mthfr Cps1

Further genes annotated to more specific terms (102):
Osbpl10, Marcks, Haus8l2, Axl, Havcr1l2, Gsta5, Gss, Scarb1, Cavin2, Anxa3, Uros, Tln1, Havcr1, Gstm3, Anxa2, Thbs1, Gstm5, Gas6, Ltc4s, Anxa4, Ftcd, C1qc, Folr1, Mgst1, Anxa9,
Gsdmdl1, Adgrg1, Rs1, Ptges, Syt2, Sardh, Folr2, Gsdmc, Adgrb1, Osbpl5, Slc19a1, Scarb2, Syt9, Rpe65, Gstm6, Plekhn1, Cidec, Osbpl8, Gramd1b, Trim72, Smpd3, Gnmt, Cpne1, Lancl1, Hspa8,
Syt1, Anxa6, Fcho2, Fasn, C1qa, Mthfs, Syt4, Gsta1, Gstm1, Appl1, Sytl2, Tyms, Syt6, Timd2, Anxa11, C1qb, Havcr1l1, Syt7, Gstm5l, Anxa5, Appl2, Dmgdh, Cd300a, Dhfr, Gsdma,
Gstm2, Mark1, Gstm7, Trem2, Asap1, Syt3, Gap43, Gpr143, Mmachc, Anxa8, Gsdmd, Syt5, Anxa13, Anxa1, Cpne6, Syt10, Jph2, Cd300lf, Gsta2, Gstm4, Mgst2, Gsr, Timd4, Hmgb1, Mfge8,
Anxa10, Mme

GO term: modified amino acid binding
Binding to a modified amino acid.
Identifier: GO:0072341
Synonyms: amino acid derivative binding
Parent terms: is a binding
Child terms with annotated genes: phosphatidylserine binding (70); folic acid binding (11); phosphopantetheine binding (1); glutathione binding (19); dihydrofolic acid binding (1); L-DOPA binding (1)
